# transferrin transport

Organism: Mus musculus
Source: Gene Ontology annotations
Aspect: biological process
Evidence codes: IBA biological aspect of ancestor; IDA direct assay; IEA electronic annotation; IMP mutant phenotype; ISO sequence orthology; ISS sequence or structural similarity

The directed movement of transferrin into, out of or within a cell, or between cells, by means of some agent such as a transporter or pore.

Genes annotated directly (6):
- Dnm2 (dynamin 2): involved in, ISO
- Myo1b (myosin IB): acts upstream of or within, IDA PMID:12490950
- Rab11b (RAB11B, member RAS oncogene family): involved in, IMP PMID:10942597
- Rep15 (RAB15 effector protein): involved in, IBA; IEA; ISO
- Snx3 (sorting nexin 3): acts upstream of or within, IMP PMID:23416069
- Tfrc (transferrin receptor): involved in, IEA; ISS; ISO

Genes annotated directly: involved in, IEA; ISO (6):
- Hfe (homeostatic iron regulator)
- Lmtk2 (lemur tyrosine kinase 2)
- Cltc (clathrin heavy chain)
- Arhgap1 (Rho GTPase activating protein 1)
- B2m (beta-2 microglobulin)
- Tfr2 (transferrin receptor 2)

Identifier: GO:0033572
Synonyms: melanotransferrin transport
Parent terms: is a iron ion transport; is a protein transport
